Organism: Mus musculus (genes given as human orthologs)
Source: Harmonizome dataset MPO Gene-Phenotype Associations
Set type: phenotype
Association: gene-phenotype associations from phenotyping studies of knockout mice
Measurement: association by various assays depending on phenotype

Genes (20):
- AP3D1 (adaptor related protein complex 3 subunit delta 1)
- ATP2B2 (ATPase plasma membrane Ca2+ transporting 2)
- CDH23 (cadherin related 23)
- CYBA (cytochrome b-245 alpha chain)
- ESPN (espin)
- HR (HR lysine demethylase and nuclear receptor corepressor)
- KCNA10 (potassium voltage-gated channel subfamily A member 10)
- LOC102723475 (potassium voltage-gated channel subfamily E regulatory subunit 1B)
- MBP (myelin basic protein)
- MYO6 (myosin VI)
- MYO7A (myosin VIIA)
- NOX3 (NADPH oxidase 3)
- OTOP1 (otopetrin 1)
- PCDH15 (protocadherin related 15)
- POU3F4 (POU class 3 homeobox 4)
- SLC30A4 (solute carrier family 30 member 4)
- SOBP (sine oculis binding protein homolog)
- SPTBN4 (spectrin beta, non-erythrocytic 4)
- TMIE (transmembrane inner ear)
- USH1G (USH1 protein network component sans)

Gene list: absent linear vestibular evoked potential
absence of the biphasic response elicited by linear acceleration transients (usually jerk pulses to an animal's head) (Mammalian Phenotype Ontology, MP_0004813)
Link: http://www.informatics.jax.org/searches/Phat.cgi?id=MP:0004813
